DisGeNET Gene-Disease Associations
Organism: Homo sapiens
Source: Harmonizome
Gene-disease associations sourced from curated repositories, GWAS catalogues, animal models and the scientific literature

VEGFD, MTOR (Chylous Effusion)
CRP, IFNA1, IFNA13, IL17A, TYK2 (Secondary Bacterial Pneumonia)
ADAMTSL4 (Craniosynostosis With Ectopia Lentis)
ELF4, HLA-A, MEFV, PVR (Poliomyelitis, Paralytic)
CXCL8, IL10, IL6, TNF (Perennial Allergic Conjunctivitis)
ADGRE2 (Vibratory Angioedema)
BRAF (Glomus Tumor Of Uncertain Malignant Potential)
ECEL1, FBN2, MYH8, TNNI2 (Hecht Syndrome (Disorder))
ADORA2A, GABRB3, LMX1B, MEIS1 (Nonorganic Insomnia)
BCR, EPO, KLRB1, THBD (Granulocytic Hyperplasia)
ATP6AP2 (Tactile Agnosia; An agnosia that is a loss of the ability to recognize or identify objects by touch alone. (Human Disease Ontology, DOID_0060151))
F5, TFPI (East Texas Bleeding Disorder)
BARX1, BMP4, FGF8, FOXC1, SIX1, SIX2 (Cleft Palate-Lateral Synechia Syndrome)
SMUG1 (Round Atelectasis)
ABCD4, MTR, MTRR (Deficiency Of Cobalamin G)
MRPS22, NR5A1, SOX10, SOX3 (46, Xx Sex Reversal)
ANK3, CACNA1C, REM1 (Cyclothymic Disorder; A bipolar disorder that involves recurrent hypomanic and dysthymic episodes, but no full manic episodes or full major depressive episodes. (Human Disease Ontology, DOID_845))
CPAP (Respiratory Distress Syndrome, Children)
APOE, CHD4, COL3A1, RIPK3 (Vascular Rupture)
ALDH1A1, CDK5RAP3 (Gastric Neuroendocrine Carcinoma)
RPS14 (Refractory Macrocytic Anemia)
ISG20, JUN, JUNB (Scalp Psoriasis)
GLI3 (Bilateral Postaxial Polydactyly)
CSF3 (Congenital Agranulocytosis; Congenital onset of a marked decrease in the number of granulocytes. (Human Phenotype Ontology, HP_0005541))
TP53 (Dedifferentiated Solitary Fibrous Tumor)
RBMX (Tetrasomy 5P)
TAC1 (Pharyngeal Dysphagia)
CSF2, LAMC2, MIP, PTGDS (Intracranial Hypotension, Essential)
FSHB, INSL3, LHCGR, PARPBP, PPARG, SRY (Leydig Cell Hyperplasia; increased number of interstitial cells of the seminiferous tubules that secrete testosterone (Mammalian Phenotype Ontology, MP_0001152))
CILK1 (Endocrine-Cerebroosteodysplasia)
